Organism: Dictyostelium discoideum
Source: Gene Ontology annotations
Aspect: biological process
Evidence codes: IBA biological aspect of ancestor; IDA direct assay; IEA electronic annotation; IMP mutant phenotype

Genes annotated directly (19):
- abpA (actin binding protein A): involved in, IDA PMID:6746725
- abpB (34 kDa actin-binding protein): involved in, IDA PMID:3294856; IDA PMID:6707016
- abpE-1 (actin binding protein E): involved in, IDA PMID:7750521
- abpE-2 (actin binding protein E): involved in, IDA PMID:7750521
- cofA (hypothetical protein): acts upstream of or within, IMP PMID:8636212
- comA (actin binding protein): involved in, IDA PMID:8635456
- ctxA (actin binding protein): involved in, IDA PMID:8752217
- DDB_G0284167 (RNA recognition motif-containing protein RRM): acts upstream of or within, IMP PMID:41332277
- efaAI (elongation factor 1 alpha): involved in, IDA PMID:2404981; IEA
- efaAII (elongation factor 1 alpha): involved in, IDA PMID:2404981; IEA
- fimA (actin binding protein): involved in, IDA PMID:9017597; IEA; IBA
- forC (actin binding protein): involved in, IDA PMID:23906540
- gxcB (RhoGEF domain-containing protein): involved in, IDA PMID:16781009
- kif5 (kinesin family member 5): involved in, IDA PMID:14623897
- mhkA (Alpha kinase family protein): involved in, IDA PMID:16372899
- sevA (hypothetical protein): involved in, IDA PMID:1591239
- talB (hypothetical protein): acts upstream of or within, IDA PMID:30946777
- vasP (vasodilator-stimulated phosphoprotein): involved in, IDA PMID:16675552; IDA PMID:18923426
- vinA (vinculin A): involved in, IDA PMID:21393547

Genes annotated directly: involved in, IEA; IBA (4):
DDB_G0275731, frpA, enlA, fimD

Genes annotated directly: involved in, IBA (6):
- cbpB (calcium-binding protein)
- DDB_G0281049 (hypothetical protein)
- DDB_G0290575 (LIM-type zinc finger-containing protein)
- DDB_G0293708 (LIM-type zinc finger-containing protein)
- limD1 (LIM-type zinc finger-containing protein)
- limE (LIM-type zinc finger-containing protein)

Further genes annotated to more specific terms (2):
- srfA (MADS-box transcription factor)
- mhcA (myosin II heavy chain)

GO term: actin filament bundle assembly
The assembly of actin filament bundles; actin filaments are on the same axis but may be oriented with the same or opposite polarities and may be packed with different levels of tightness.
Identifier: GO:0051017
Parent terms: is a cellular component assembly; is a actin filament bundle organization
Child terms with annotated genes: contractile actin filament bundle assembly (1); parallel actin filament bundle assembly (1); actin rod assembly (1)
